# negative regulation of extrinsic apoptotic signaling pathway

Organism: Homo sapiens
Source: miEAA, miRPathDB GO Biological process mature

microRNAs (27):
- hsa-miR-892b
- hsa-miR-212-3p
- hsa-miR-451a
- hsa-miR-153-3p
- hsa-miR-96-5p
- hsa-miR-133a-3p
- hsa-miR-21-5p
- hsa-miR-200a-3p
- hsa-miR-34a-5p
- hsa-miR-376c-3p
- hsa-miR-29c-3p
- hsa-miR-184
- hsa-miR-138-5p
- hsa-miR-139-5p
- hsa-miR-29a-3p
- hsa-miR-135a-5p
- hsa-miR-205-5p
- hsa-miR-133b
- hsa-miR-181a-5p
- hsa-miR-125a-5p
- hsa-miR-125b-5p
- hsa-miR-26a-5p
- hsa-miR-143-3p
- hsa-miR-630
- hsa-miR-29b-3p
- hsa-miR-146a-5p
- hsa-miR-128-3p
